Organism: Saccharomyces cerevisiae S288C
Source: Alliance of Genome Resources disease annotations
Evidence codes: IEA electronic annotation

Associated genes (1):
- COG5 (Golgi transport complex subunit COG5): implicated via orthology, IEA based on COG5 (Hsa)

Disease: congenital disorder of glycosylation type IIi
A congenital disorder of glycosylation type II that has material basis in a mutation of the COG5 gene on chromosome 7q22.3.
Identifier: DOID:0070261
Synonyms: carbohydrate deficient glycoprotein syndrome type IIi; CDG2I; CDG IIi; CDGIIi; CDG syndrome type IIi; COG5-CDG
Parent terms: is a congenital disorder of glycosylation type II; is a autosomal recessive disease
